Hexadecanoyl-CoA (HMDB01338)
Homo sapiens, Enrichr library HMDB Metabolites

Set type: enzymes and proteins linked to a metabolite
Resource: http://www.hmdb.ca/downloads

Genes (25):
PPT2, ACSL3, ACSL6, CPT2, PPT1, PECR, CPT1A, SPTLC1, ACOT8, ACSL4, BAAT, ACSL1, CPT1C, ACADM, ACOT2, ACOT7, CPT1B, ACADL, ACSL5, ACOX3, SPTLC2, ACOX1, AWAT2, ACOT4, AWAT1
